GO term: pICln-Sm protein complex
Species: Rattus norvegicus
Database: Gene Ontology annotations
Description: A protein complex that contains pICln (CLNS1A) and several Sm proteins, including SmD1, SmD2, SmE, SmF, and SmG.
Identifier: GO:0034715
Synonyms: 6S pICln complex
Parent terms: is a Sm-like protein family complex; part of cytoplasm
Aspect: cellular component
Evidence codes: IBA biological aspect of ancestor; IEA electronic annotation; ISO sequence orthology; ISS sequence or structural similarity

Genes annotated directly (6):
- Snrpf (small nuclear ribonucleoprotein polypeptide F): part of, IBA; IEA; ISO
- ENSRNOG00000063412: part of, IBA
- Snrpd2 (small nuclear ribonucleoprotein D2 polypeptide): part of, IBA; ISO
- LOC108350623 (small nuclear ribonucleoprotein F-like): part of, IBA
- Clns1a (chloride nucleotide-sensitive channel 1A): part of, IEA; ISS; IBA; ISO
- LOC120098617 (small nuclear ribonucleoprotein E-like): part of, IBA

Genes annotated directly: part of, ISO (4):
- Snrpd1 (small nuclear ribonucleoprotein D1 polypeptide)
- Snrpe (small nuclear ribonucleoprotein polypeptide E)
- Snrpd3 (small nuclear ribonucleoprotein D3 polypeptide)
- Snrpepl2 (small nuclear ribonucleoprotein polypeptide E like 2)
